Organism: Homo sapiens
Source: ChEA3, Enrichr query co-occurrence library
Content: the 300 genes that most often appear with the factor in gene lists submitted for enrichment analysis

Co-occurring genes (298):
EGR1, BHLHE40, FOS, NCOA3, ATF3, JUN, TXNIP, DUSP12, KLF10, KLF4, KLF6, HOOK2, BTG2, CDKN1A, DDIT4, KLF9, SGK1, PXDN, DUSP6, LONP1, ID2, LRIG1, TSC22D3, NFIL3, MYC,
GADD45B, RHOB, ITM2C, ZFP36, NR4A1, IRS2, DUSP5, AURKB, JUNB, BCL6, PPP1R15A, NDRG1, MAFF, ABCA1, ZFP36L1, NR1D2, RGS2, HMOX1, TRIB1, ARID5B, NR4A2, INSIG1, CTDSP2, SMAD7, VEGFA,
FOXO3, GATD3, DLEC1, DDR2, FOSL2, PDPK1, CCNG2, ID1, ID3, NFKBIA, IRF1, KLHL24, SERPINB8, TNFAIP3, SMIM29, FOSB, HECA, DPYSL2, ARRDC3, ZFP36L2, SOCS2, IER3, KLF2, ERRFI1, CCND1,
PRNP, THBS1, GADD45A, PHLDA1, EPAS1, CITED2, ETS1, SOCS3, PIK3R1, SOX4, HHAT, CEBPB, ETS2, BTG1, CCN1, AHNAK, POLR1G, PCDHB16, FN1, ARL4C, PGAP3, PFKFB3, WEE1, MXI1, CXCL10,
TSC22D1, CELSR1, FBXO32, PTP4A3, GDF15, PLPPR3, CCND2, ANGPTL4, SLC7A5, PIK3IP1, PDK4, CEBPD, CSRNP1, PLPP3, NEDD9, ZEB2, FOXO1, CXCR4, CCN2, EGR2, EFNA2, SLC2A3, DUSP4, SERPINE2, PLIN2,
MYLIP, COLEC11, MAFB, HIF1A, PKN1, DUSP10, IER2, TRAF3, GADD45G, HBEGF, GEM, ADAMTS1, HOOK1, AMOTL2, RND3, VSIG2, SLC25A21, SIK1, RORA, SLC38A1, DHRS3, SLC38A2, CPT1A, FKBP5, CNTN1,
LDLR, PLK2, PNRC1, AKAP12, IGFBP3, PIM3, TGFBR3, MLF2, KLF13, KCTD12, CREBRF, GLUL, XBP1P1, JUND, NFIA, TRIB3, ZFHX3, SPRY1, BACH2, MTHFD2, DDIT3, TGIF1, YPEL2, TGFBI, SERPINE1,
ETV5, ITGA6, EMP1, IGFBP4, DNPEP, NRP1, FEM1C, ANXA1, MRTFA, IGF1R, TIMP2, TINAGL1, ADM, CD9, HERPUD1, OSER1, IRF2BP2, TFRC, NR3C1, BNIP3, MGLL, RIN2, CDK6, CREB5, ICAM1,
ARL4A, CYP1B1, SPRY2, EFNB2, NFIB, CAV1, FOXN3, VIM, KLF3, ARRDC4, MTSS1, PTGS2, TIMP3, H1-2, ZBTB16, PITRM1, KLF7, CDKN1C, IFRD1, OTUD1, HIVEP2, PMAIP1, ZBTB20, FANCA, CIRBP,
NIBAN1, BCL2L11, MXD1, H1-0, NR4A3, NFKBIZ, TIPARP, HSPB1, ANK1, SDC4, CDKN1B, TNS3, PIGU, TGM2, MCL1, CDC42EP3, TCF7L2, POLR2D, GSN, TNS1, NEDD4L, TOB1, MCM2, MTUS1, PXMP2,
PMEPA1, CSTB, S1PR1, SMAD3, AHR, RETREG1, RRM2, IFIT3, GABARAPL1, EGLN3, CHAC1, FADS1, ENC1, TGFBR2, NR1D1, CD44, TENT5C, CHEK2, COL4A1, SASH1, PRKCSH, ACSL1, TNFRSF12A, BAMBI, PSAT1,
IGFBP5, NUAK1, RHOU, MELTF, HBP1, ASNS, FYN, NAMPT, VCAN, LPP, CLIC4, CD83, DNAJB9, LGALS1, STK17B, IER5, EDN1, FLNB, THBD, STC2, BMF, CXCL12, TPM1

Transcription factor: KLF11 (KLF transcription factor 11)
